GO term: protein refolding
Species: Candida tropicalis MYA-3404
Database: Gene Ontology annotations
Description: The process carried out by a cell that restores the biological activity of an unfolded or misfolded protein, using helper proteins such as chaperones.
Identifier: GO:0042026
Parent terms: is a protein folding
Aspect: biological process
Evidence codes: IEA electronic annotation

Genes annotated directly (1):
- HSP60 (chaperone ATPase): acts upstream of or within, IEA
